# MHC class II receptor activity

Organism: Homo sapiens
Source: Harmonizome dataset GO Molecular Function Annotations 2025
Set type: molecular function
Association: gene-molecular function associations from curated gene annotations
Measurement: association by literature curation

Combining with an MHC class II protein complex and transmitting the signal from one side of the membrane to the other to initiate a change in cell activity. (Gene Ontology, GO_0032395)

Genes (9):
- HLA-DOB (major histocompatibility complex, class II, DO beta)
- HLA-DRB3 (major histocompatibility complex, class II, DR beta 3)
- HLA-DOA (major histocompatibility complex, class II, DO alpha)
- HLA-DQA1 (major histocompatibility complex, class II, DQ alpha 1)
- HLA-DQB2 (major histocompatibility complex, class II, DQ beta 2)
- HLA-DRA (major histocompatibility complex, class II, DR alpha)
- HLA-DQA2 (major histocompatibility complex, class II, DQ alpha 2)
- HLA-DRB1 (major histocompatibility complex, class II, DR beta 1)
- HLA-DPA1 (major histocompatibility complex, class II, DP alpha 1)

Link: http://amigo.geneontology.org/amigo/term/GO:0032395
